Organism: Rattus norvegicus
Source: Gene Ontology annotations
Aspect: biological process
Evidence codes: ISO sequence orthology

Genes annotated directly (2):
- Gulp1 (GULP PTB domain containing engulfment adaptor 1): acts upstream of or within, ISO
- Plec (plectin): involved in, ISO

Further genes annotated to more specific terms (2):
- Iqgap3 (IQ motif containing GTPase activating protein 3)
- Iqgap2 (IQ motif containing GTPase activating protein 2)

GO term: actomyosin contractile ring assembly actin filament organization
An actin filament organization process that contributes to actomyosin contractile ring assembly during cytokinesis.
Identifier: GO:2000689
Synonyms: actin filament organisation of contractile ring assembly; actin filament organisation of cytokinesis, actomyosin contractile ring assembly; actin filament organization involved in cytokinetic actomyosin contractile ring assembly; actin filament organization of contractile ring assembly; actin filament organization of cytokinesis, actomyosin contractile ring assembly
Parent terms: is a actin filament organization; is a cell cycle process; part of actomyosin contractile ring assembly
Child terms with annotated genes: mitotic actomyosin contractile ring assembly actin filament organization (2)
